Organism: Caenorhabditis elegans
Source: WormEnrichr library Phenotypes WormBase 2018
Set type: genes associated with a phenotype

Genes (280):
rpl-6, kars-1, npp-20, cogc-4, T07A9.14, rpt-5, vha-11, rpt-4, C47G2.3, rpl-7A, rpl-15, inx-14, rpl-30, rps-8, let-765, rpl-18A, prp-8, rps-18, rps-21, copb-2, sqst-5, vha-4, ran-1, eftu-2, rpn-2,
copz-1, his-65, kin-19, rpt-3, ran-2, rnr-2, rpl-23A.2, eif-2beta, prp-19, rps-24, syf-1, ttr-14, ccm-3, trcs-2, rpl-39, rpl-18, atad-3, fasn-1, cct-1, tbg-1, rplp-0, rpl-10L, ubq-1, rrsr-1, rpb-11,
nol-56, rpt-1, hsp-4, Y57E12AL.6, smgl-1, cal-6, ned-8, rps-27A, let-754, snfc-5, pbs-4, E03H4.8, copa-1, eif-3.E, rab-5, rpl-7, his-61, hrpr-1, rpl-8, pas-3, Y51A2A.4, rpl-19, nhr-112, cpsf-1, rpl-23,
cct-2, vha-14, ctps-1, atp-3, cdk-1, eif-3.C, npp-7, rps-10, mrps-10, bcas-2, rps-28, rpl-26, erfa-3, dars-1, rpb-2, ints-4, tomm-40, rps-11, cct-8, skp-1, eif-1, rpl-14, rps-5, gld-1, byn-1,
eif-3.I, Y48G8AL.7, npp-10, pbs-2, cap-1, dlc-1, rps-12, tads-1, his-57, B0250.3, rpl-36A, copb-1, inx-9, rpl-9, act-5, rps-20, Y51H7C.41, rpl-35, ccf-1, F45G2.8, mup-4, rpl-4, grl-10, csn-6, vha-10,
rps-3A, rpl-13, fib-1, his-68, rpl-22, rpl-5, rps-23, rps-13, hsp-1, rab-1, cyb-3, cmd-1, prp-4, ostb-1, lpin-1, let-70, nmt-1, gars-1, mdt-15, bud-13, pas-4, copg-1, rei-2, lpd-2, unc-32,
zmp-2, rpl-17, rps-17, spk-1, rga-3, nsf-1, Y73B3A.18, rpl-11.1, C05C8.7, snr-4, pbs-6, rps-14, mog-5, rpn-1, sly-1, hel-1, rpn-7, ZC434.4, wee-1.3, eef-1A.1, cyc-2.1, uaf-2, pat-10, pqn-80, vha-9,
pigb-1, uba-1, cyk-7, snap-29, snr-7, rps-16, let-767, rpl-31, cdc-25.1, glp-4, rpn-6.1, pbs-3, trcs-1, pas-5, sec-23, pars-1, T26G10.1, ykt-6, rpl-21, egl-45, rps-6, T11G6.5, C56A3.8, C02F5.12, vps-4,
cbp-1, T01C3.11, ubq-2, inx-8, rike-1, eif-3.B, ifg-1, mog-7, paa-1, rpl-3, Y54F10AR.1, tkr-3, vha-17, rbx-1, cct-5, pbs-7, Y73B3A.9, col-131, his-47, erfa-1, arf-5, cct-6, pbs-1, syx-5, smk-1,
sar-1, pbs-5, rpl-12, utp-14, timm-23, rps-9, C37C3.2, snr-2, noca-1, syf-3, kin-18, pab-1, snap-1, rps-19, vtip-1, pas-6, vha-12, atp-1, chs-1, prp-38, rps-26, hmg-3, ifet-1, F01G10.9, dhc-1,
sec-12, rps-15, apb-1, eif-2Bdelta, rnp-4, rpl-24, eif-2gamma, rpn-3, abcf-1, cct-4, plrg-1, teg-4, snr-6, sftb-1, rps-7, exos-9, cmtr-1, kdp-1, lars-1, algn-2, pcf-11, fdps-1, rpl-10a, tba-1, lpd-7,
lsm-5, egg-3, iff-1, snr-5, mrg-1

Gene set: rachis narrow WBPhenotype:0001941
